GO term: SRP-dependent cotranslational protein targeting to membrane, translocation
Species: Candida tropicalis MYA-3404
Database: Gene Ontology annotations
Description: The process during cotranslational membrane targeting wherein proteins move across a membrane. SRP and its receptor initiate the transfer of the nascent chain across the endoplasmic reticulum (ER) membrane; they then dissociate from the chain, which is transferred to a set of transmembrane proteins, collectively called the translocon. Once the nascent chain translocon complex is assembled, the elongating chain passes directly from the large ribosomal subunit into the centers of the translocon, a protein-lined channel within the membrane. The growing chain is never exposed to the cytosol and does not fold until it reaches the ER lumen.
Identifier: GO:0006616
Synonyms: SRP-dependent cotranslational membrane targeting, translocation; SRP-dependent cotranslational protein-membrane targeting, translocation; translocation during SRP-dependent cotranslational protein targeting to membrane
Parent terms: is a intracellular protein transmembrane transport; part of SRP-dependent cotranslational protein targeting to membrane
Aspect: biological process
Evidence codes: IEA electronic annotation

Genes annotated directly (1):
- KAR2 (Hsp70 family ATPase): acts upstream of or within, IEA
